Compound: PD179242
Species: Homo sapiens
Database: Probes & Drugs

Targets (6):
- DRD1 (dopamine receptor D1): biochemical pActivity 7.47
- DRD5 (dopamine receptor D5): biochemical pActivity 7.37
- DRD4 (dopamine receptor D4): biochemical pActivity 5.35
- DRD2 (dopamine receptor D2): biochemical pActivity 5.99
- HRH1 (histamine receptor H1): cellular pActivity 7.6
- DRD3 (dopamine receptor D3): biochemical pActivity 5.11
